Organism: Homo sapiens
Source: Harmonizome
Sets of proteins targeted by drugs by data aggregation

## NS004
Genes: KCNU1, KCNMA1, CFTR

## ML204
Genes: TRPC4, TRPC5

## SODIUM DODECYL SULFATE
An alkyl sulfate that has formula C12H25NaO4S. (Chemical Entities of Biological Interest Ontology, CHEBI_8984)
Genes: ALB, USP1, VDR

## AZIDOPINE
A benzamide that has formula C27H26F3N5O5. (Chemical Entities of Biological Interest Ontology, CHEBI_2952)
Genes: CACNA1D

## CHEMBL:CHEMBL64239
Genes: ARSA, TARDBP, CBX1

## 4-METHYLTHIOAMPHETAMINE
Genes: SLC6A4

## BWA868C
Genes: PTGDR

## CERTOPARIN SODIUM
Genes: F10

## STEVIOSIDE
Genes: TAS2R4

## TOLPERISONE
Genes: CAV1, SCN11A, CYP2D6

## CHEMBL:CHEMBL59532
Genes: ADORA1, USP1, VDR, CYP1A2

## ML297
Genes: KCNJ3

## TAMARIXETIN
A monomethoxyflavone that is quercetin methylated at position O-4'. Isolated from Cyperus teneriffae. (Chemical Entities of Biological Interest Ontology, CHEBI_67492)
Genes: NFKB2, RELA, NFKB1

## CHEMBL:CHEMBL590949
Genes: GAA, KDM4E, BAZ2B, ALDH1A1, KDM4A, EHMT2

## MEL57A
Genes: HCN4

## FENITROTHION
An organic thiophosphate that is O,O-dimethyl O-phenyl phosphorothioate substituted by a methyl group at position 3 and a nitro group at position 4. (Chemical Entities of Biological Interest Ontology, CHEBI_34757)
Genes: VDR

## PRODIGIOSIN
A member of the class of tripyrroles that is a red-coloured pigment with antibiotic properties produced by Serratia marcescens. (Chemical Entities of Biological Interest Ontology, CHEBI_82758)
Genes: TOP1, TP53

## [3H]CGS 21680
Genes: ADORA2A

## METHOPRENE ACID
Genes: RXRA

## ML381
Genes: CHRM5, CHRM4, CHRM2, CHRM3, CHRM1

## RESINIFERATOXIN
A diterpenoid that has formula C37H40O9. (Chemical Entities of Biological Interest Ontology, CHEBI_8809)
Genes: ITGAL, TRPV1, KCNA5, NOS1

## TRIPHENYLBISMUTHINE
Genes: AR

## ISPRONICLINE
Genes: CHRNB2, CHRNA4

## GUAIACOL
Genes: CA2

## ETAZOLATE HYDROCHLORIDE
Genes: CREBBP, GABRB3, CYP1A2, EHMT2, CYP3A4

## 4-METHYLESCULETIN
Genes: HSD17B10

## DINITROCHLOROBENZENE
Genes: CCL17, NOS2, IL2RA

## ISOXABEN
A benzamide obtained by formal condensation of the carboxy group of 2,6-dimethoxybenzoic acid and the amino group of 3-(3-methylpentan-3-yl)-1,2-oxazol-5-amine. (Chemical Entities of Biological Interest Ontology, CHEBI_63956)
Genes: PPARD

## [3H]PSB-11
Genes: ADORA3

## CHLORISONDAMINE
Genes: KAT2A


Collection: DGIdb Drug Targets 2026
